ZNF517 (Homo sapiens): relations recorded in curated interaction databases

ZNF517 interacts with ACTBL2 (IntAct/BioGRID) [PMID 28514442, 33961781]; AHNAK (IntAct/BioGRID) [PMID 28514442]; CENPB (IntAct/BioGRID) [PMID 28514442]; EFR3A (IntAct/BioGRID) [PMID 28514442]; ERBIN (IntAct/BioGRID) [PMID 28514442, 33961781]; FBLN1 (IntAct/BioGRID) [PMID 28514442, 33961781]; GGPS1 (IntAct/BioGRID) [PMID 28514442, 33961781]; GNB2 (IntAct/BioGRID) [PMID 28514442]; GRN (IntAct/BioGRID) [PMID 28514442, 33961781]; IPP (IntAct/BioGRID) [PMID 28514442, 33961781]; LIPC (BioGRID) [PMID 33961781]; LRP1B (IntAct/BioGRID) [PMID 28514442, 33961781]; LRP2 (BioGRID) [PMID 33961781]; LTBP4 (IntAct/BioGRID) [PMID 28514442, 33961781]; MICAL1 (IntAct/BioGRID) [PMID 28514442, 33961781]; NDUFAF7 (IntAct/BioGRID) [PMID 28514442, 33961781]; NPHP3 (IntAct/BioGRID) [PMID 28514442, 33961781]; NUDT12 (IntAct/BioGRID) [PMID 28514442, 33961781]; PAG1 (IntAct/BioGRID) [PMID 28514442]; PPP2CA (IntAct/BioGRID) [PMID 28514442, 33961781]; PPP2R1A (IntAct/BioGRID) [PMID 28514442]; PPP2R5E (IntAct/BioGRID) [PMID 28514442, 33961781]; PTPRG (IntAct/BioGRID) [PMID 28514442]; RNF41 (IntAct/BioGRID) [PMID 28514442, 33961781]; SORL1 (IntAct/BioGRID) [PMID 28514442, 33961781].
ZNF517 interacts with TRIM28 (IntAct/BioGRID) [PMID 28514442, 33961781]; UBE2O (IntAct/BioGRID) [PMID 28514442, 33961781].